ZNF559 (zinc finger protein 559)
Homo sapiens, ChEA3 tissue library, lymphatic

Content: genes co-expressed with the factor in samples of this tissue

Co-expressed genes (300):
TRPM7, ZNF493, CARF, KPNA5, ZNF136, ZFP14, N4BP2L2, TUT4, ZFP82, TPH1, CYSLTR1, ZNF382, ZNF844, FAM13B, ZNF441, CTD-2245F17.3, WDPCP, ZNF439, AMN1, ATP9B, ZNF708, ELMOD3, ZNF621, ZNF248, CICP27,
ZNF226, ZNF84, ZNF461, TTC34, ZNF665, ZNF283, ZNF852, PGM5P2, ASB3, ZNF333, CCDC90B, SON, ZFP30, MIPOL1, MED28, MORC4, ZNF791, ZFP3, ASTN2, ZNF37BP, MPPE1, TBC1D8B, ZNF225, RP11-12J10.3, ZNF780B,
EFHC1, SMG1, ZNF519, ZNF431, ZNF846, ZNF793, CCDC141, RBM26, SPG11, RABEP1, TCEANC, WNT2B, GS1-124K5.2, ZNF347, ZNF26, ZNF879, ZNF549, BLOC1S6, SHISA9, ZNF561, BICRAL, TMEM45A, ATP2B1, PARP15, ZNF551,
ITSN2, CLK4, MAPKAPK5, NRIP2, ZNF766, ARID1B, ZNF814, METTL4, ZNF585B, RIC3, ORC4, METTL21A, RHD, DMXL1, SLC35E2A, ZNF568, ZNF321P, ZNF527, MIDEAS, CCNT2, ZNF432, TBC1D32, HACE1, NKTR, PNISR,
ANKAR, KDM4C, MORC3, OGA, THAP5, EPC2, GSG1, GUSBP3, RBM39, EPC1, ZNF418, MON2, ZNF417, ZBED5, KCNH8, ZNF577, RPAP2, CHP2, HTN3, AK9, DMTF1, ZNF224, ZC3H11D, ATM, PPM1K,
ZNF83, ATF7IP, ZSCAN12, SEPTIN7P2, MTX3, SETBP1, TMEM182, ZNF587, DOCK11, ZDHHC17, ZNF573, CBFA2T2, CNTRL, MFSD8, ANGEL2, ZNF233, PTPN2P1, ZNF799, CATSPER2, FSIP2, MAP3K1, TRIM52, NEDD4, ZNF264, PTBP2,
ESCO1, C6orf163, NFX1, GON4L, ZNF169, ZNF43, C15orf40, ADAMTSL3, MPV17L, PCDHA4, TAS2R4, RFX3, LRRN2, MYNN, RIPOR2, ZBTB8B, FTO, SCAF11, TTC14, ZNF641, SOX10, TTN, SHOC2, KLHL33, AFF3,
ATG14, LRRC37A4P, AC009060.2, TLR7, CTB-133G6.1, TRIM72, DMAC2L, CTD-2561J22.2, TUBGCP4, CYB5R4, SETD4, ZNF880, MYCBP2, VPS36, RESF1, TNRC6B, RICTOR, ADAM28, NPIPB9, ZNF506, STX7, ANKHD1, ZNF141, DOP1B, ZSCAN30,
CCDC7, ZNF548, DDX6, ZNF790, RASEF, TSC1, HLA-DQA1, RAD52, BANK1, ZNF268, SPDYE16, PCMTD1, ZNF587P1, AGO3, TRIM22, TRMT9B, GVINP1, CTD-2521M24.4, STRBP, TCTN1, TYW5, USPL1, NUBPL, VPS13C, SETDB2,
RCOR3, CEP43, JMJD1C, ZNF737, ZNF396, CAPRIN2, ODF2L, ICE2, ZNF678, USP34, TRANK1, FAM228B, MAB21L3, RP11-1070B7.3, SMG1P4, PHIP, FAM241A, ZNF626, ITPR1, SP110, IQCN, PHC3, ANKRD44, SLC16A7, HHAT,
SRSF5, ZDHHC15, ICA1L, RSBN1L, USP45, KRT18P57, INO80D, SH2D3A, ZBTB37, ZBTB25, ZNF713, C2CD3, ZNF836, PCF11, SPATA31G1, TSBP1, XKR9, KRABD5, PPP1R21, WDR17, SVOP, MAP3K4, SMG1P7, KMT5B, CFAP54,
ZNF875, HECTD4, ZNF273, VPS13B, BCAS4, MED17, JAZF1, OTUD3, ZNF257, RP11-102M11.1, RHBDD1, ZNF528, MRPL42, BTBD6P1, BNIP3P26, KRABD4, CTD-2192J16.20, S100PBP, DGKE, ZNF66, AP000769.1, HIBCH, SMG1P1, SMIM5, FRYL
